Organism: Homo sapiens
Source: Harmonizome dataset Pathway Commons Protein-Protein Interactions
Set type: interacting protein
Association: protein-protein associations from low-throughput or high-throughput protein-protein interaction data
Measurement: association by data aggregation

Genes (72):
ALYREF, ATF4, BATF, BATF3, BCLAF1, BMAL1, BMI1, CBX8, CEBPG, CHAMP1, CREBBP, CSNK2A1, CSNK2B, DBP, DDIT3, DGKZ, DIMT1, EP300, ESCO2, FBL, GTPBP4, H2AC4, H2BC1, H2BC3, H4C6,
HMGN5, HNF4A, HNF4G, IGF2BP1, IGF2BP2, IGF2BP3, ILF2, ILF3, JUN, JUND, KIF20B, KRI1, KRR1, LIG3, LTV1, MOV10, MYB, NBN, NFIL3, NOP2, NPM1, NUCLEOLIN, OGA, PCGF1, PCGF2,
PCGF3, PCGF5, PCGF6, PDCD11, PHC2, PPAN, PUM3, RACK1, RING1, RNF2, SETD2, SPAG9, STAU1, TEF, TSR1, UBR1, YBX1, YBX3, YTHDC2, ZCCHC3, ZFR, ZNF717

Gene set: HLF
hepatic leukemia factor. This gene encodes a member of the proline and acidic-rich (PAR) protein family, a subset of the bZIP transcription factors. The encoded protein forms homodimers or heterodimers with other PAR family members and binds sequence-specific promoter elements to activate transcription. Chromosomal translocations fusing portions of this gene with the E2A gene cause a subset of childhood B-lineage acute lymphoid leukemias. Alternatively spliced transcript variants have been described, but their biological validity has not been determined. [provided by RefSeq, Jul 2008] (NCBI Entrez Gene Database, 3131)
Link: http://www.ncbi.nlm.nih.gov/gene/3131
